Organism: Mus musculus
Source: Mouse Genome Informatics, Mammalian Phenotype annotations of single-gene genotypes

Genes whose perturbation gives this phenotype (67):
- Comp (cartilage oligomeric matrix protein): Comp<tm1Mbri>/Comp<+> PMID:17588960; Comp<tm2.1Mbri>/Comp<tm2.1Mbri> PMID:22006726
- Pitx1 (paired-like homeodomain transcription factor 1): Pitx1<tm1Jdr>/Pitx1<tm1Jdr> PMID:10101115; Pitx1<tm1Jdr>/Pitx1<tm1Jdr> PMID:12441290; Pitx1<tm1Rsd>/Pitx1<tm1Rsd> PMID:10049363
- Pcsk5 (proprotein convertase subtilisin/kexin type 5): Pcsk5<vcc>/Pcsk5<vcc> PMID:18519639
- Pole4 (polymerase (DNA-directed), epsilon 4 (p12 subunit)): Pole4<tm1(KOMP)Vlcg>/Pole4<tm1(KOMP)Vlcg> PMID:29754823
- Col2a1 (collagen, type II, alpha 1): Col2a1<Rgsc856>/Col2a1<Rgsc856> PMID:21538020; Col2a1<tm1Dshh>/Col2a1<tm1Dshh> PMID:24475193; Col2a1<Rgsc413>/Col2a1<Rgsc413> PMID:26545783
- Tg (thyroglobulin): Tg<m3Btlr>/Tg<m3Btlr>
- Dgcr2 (DiGeorge syndrome critical region gene 2): Dgcr2<tm1b(EUCOMM)Wtsi>/Dgcr2<tm1b(EUCOMM)Wtsi>
- Ttc28 (tetratricopeptide repeat domain 28): Ttc28<tm1b(EUCOMM)Hmgu>/Ttc28<tm1b(EUCOMM)Hmgu>
- Tbx3 (T-box 3): Tbx3<tm1Pa>/Tbx3<tm1Pa> PMID:12668638
- Tent5a (terminal nucleotidyltransferase 5A): Tent5a<em1(IMPC)Ccpcz>/Tent5a<em1(IMPC)Ccpcz>
- Fbn1 (fibrillin 1): Fbn1<Tsk>/Fbn1<+> PMID:176891
- Scnn1b (sodium channel, nonvoltage-gated 1 beta): Scnn1b<tm1b(EUCOMM)Hmgu>/Scnn1b<+>
- Hoxc10 (homeobox C10): Hoxc10<tm1Emca>/Hoxc10<tm1Emca> PMID:19623272; Hoxc10<tm1Emca>/Hoxc10<+> PMID:19623272
- Ift80 (intraflagellar transport 80): Ift80<tm1a(KOMP)Wtsi>/Ift80<tm1a(KOMP)Wtsi>
- Akap9 (A kinase anchor protein 9): Akap9<tm1a(KOMP)Wtsi>/Akap9<+> PMID:24652767
- Rnaseh2c (ribonuclease H2, subunit C): Rnaseh2c<tm1(KOMP)Wtsi>/Rnaseh2c<+>
- Psph (phosphoserine phosphatase): Psph<tm1a(EUCOMM)Hmgu>/Psph<tm1a(EUCOMM)Hmgu>
- C1rl (complement component 1, r subcomponent-like): C1rl<tm1b(EUCOMM)Hmgu>/C1rl<tm1b(EUCOMM)Hmgu>
- Arl8b (ADP-ribosylation factor-like 8B): Arl8b<tm1.1(NCOM)Mfgc>/Arl8b<tm1.1(NCOM)Mfgc>
- Col9a2 (collagen, type IX, alpha 2): Col9a2<tm1b(EUCOMM)Wtsi>/Col9a2<tm1b(EUCOMM)Wtsi>
- Cd300lg (CD300 molecule like family member G): Cd300lg<tm1a(KOMP)Wtsi>/Cd300lg<tm1a(KOMP)Wtsi>
- Pbx1 (pre B cell leukemia homeobox 1): Pbx1<tm1Mlc>/Pbx1<tm1Mlc> PMID:11566859
- Aff3 (AF4/FMR2 family, member 3): Aff3<em1Andg>/Aff3<em1Andg> PMID:33961779
- Fgfr2 (fibroblast growth factor receptor 2): Fgfr2<tm1.1Dsn>/Fgfr2<tm1.1Dsn> PMID:10631169; Fgfr2<tm3Dsn>/Fgfr2<tm3Dsn> PMID:11180951
- Runx2 (runt related transcription factor 2): Runx2<em1(IMPC)Rbrc>/Runx2<+>
- Hdac2 (histone deacetylase 2): Hdac2<Gt(W035F03)Joe>/Hdac2<Gt(W035F03)Joe> PMID:17909008
- Hspg2 (perlecan (heparan sulfate proteoglycan 2)): Hspg2<tm1Rdgr>/Hspg2<tm1Rdgr> PMID:17213231
- Sik3 (SIK family kinase 3): Sik3<tm1Htake>/Sik3<tm1Htake> PMID:22318228; Sik3<tm1a(EUCOMM)Hmgu>/Sik3<tm1a(EUCOMM)Hmgu>
- stm (stumpy): stm/stm PMID:641946
- Fgfrl1 (fibroblast growth factor receptor-like 1): Fgfrl1<tm1.1Ptew>/Fgfrl1<tm1.1Ptew> PMID:19383940
- Pappa2 (pappalysin 2): Pappa2<tm1.1Jkcs>/Pappa2<tm1.1Jkcs> PMID:23457539
- Dnajc15 (DnaJ heat shock protein family (Hsp40) member C15): Dnajc15<tm1b(KOMP)Wtsi>/Dnajc15<tm1b(KOMP)Wtsi>
- Tbx4 (T-box 4): Tbx4<tm1.1Kng>/Tbx4<tm1.1Kng> PMID:18579682; Tbx4<tm1.1Kng>/Tbx4<+> PMID:18579682
- Bbs9 (Bardet-Biedl syndrome 9): Bbs9<m1Btlr>/Bbs9<m1Btlr>
- Scyl1 (SCY1-like 1 (S. cerevisiae)): Scyl1<mdf>/Scyl1<mdf> PMID:7595654; Scyl1<tm1.1Spel>/Scyl1<tm1.1Spel> PMID:23175812
- Calcoco2 (calcium binding and coiled-coil domain 2): Calcoco2<tm1(KOMP)Wtsi>/Calcoco2<tm1(KOMP)Wtsi>
- tch (tich): tch/tch PMID:2040451
- Ccd (cleidocranial dysplasia): Ccd/Ccd<+> PMID:8270769
- T (brachyury, T-box transcription factor T): T<11J>/T<+>
- Twist1 (twist basic helix-loop-helix transcription factor 1): Twist1<em1(IMPC)Rbrc>/Twist1<+>
- Trim17 (tripartite motif-containing 17): Trim17<tm1e(EUCOMM)Wtsi>/Trim17<tm1e(EUCOMM)Wtsi>
- Sirt1 (sirtuin 1): Sirt1<tm1b(EUCOMM)Wtsi>/Sirt1<+>
- Tnfsf11 (tumor necrosis factor (ligand) superfamily, member 11): Tnfsf11<tm1Ywc>/Tnfsf11<tm1Ywc> PMID:10984520
- bdd: bdd/bdd
- Lrrk1 (leucine-rich repeat kinase 1): Lrrk1<tm1b(KOMP)Wtsi>/Lrrk1<tm1b(KOMP)Wtsi>
- Nek1 (NIMA (never in mitosis gene a)-related expressed kinase 1): Nek1<em1(IMPC)Bay>/Nek1<em1(IMPC)Bay>
- Tnik (TRAF2 and NCK interacting kinase): Tnik<tm3a(EUCOMM)Wtsi>/Tnik<tm3a(EUCOMM)Wtsi>
- Col1a1 (collagen, type I, alpha 1): Col1a1<tm1.1Jcm>/Col1a1<+> PMID:10608859; Col1a1<M1Jrt>/Col1a1<+> PMID:26277094
- Atp7a (ATPase, copper transporting, alpha polypeptide): Atp7a<Mo-dp>/Y
- Fgf10 (fibroblast growth factor 10): Fgf10<tm1Wss>/Fgf10<tm1Wss> PMID:9784490
- Fign (fidgetin): Fign<fi>/Fign<fi>
- Arsb (arylsulfatase B): Arsb<tm1Cptr>/Arsb<tm1Cptr> PMID:8710849
- Phex (phosphate regulating endopeptidase homolog, X-linked): Phex<Ska1>/Phex<Ska1> PMID:12414538; Phex<Ska1>/Phex<+> PMID:12414538; Phex<Ska1>/Y PMID:12414538; 1 more
- Npr2 (natriuretic peptide receptor 2): Npr2<cn>/Npr2<cn> PMID:5713631
- Itgb1bp1 (integrin beta 1 binding protein 1): Itgb1bp1<tm1Ref>/Itgb1bp1<tm1Ref> PMID:17567669
- Orc3 (origin recognition complex, subunit 3): Orc3<tm1a(EUCOMM)Wtsi>/Orc3<+>
- Firrm (FIGNL1 interacting regulator of recombination and mitosis): Firrm<tm1b(EUCOMM)Hmgu>/Firrm<+>
- Col10a1 (collagen, type X, alpha 1): Col10a1<tm1.1Rpbh>/Col10a1<tm1.1Rpbh> PMID:19834559; Col10a1<tm2.1Rpbh>/Col10a1<+> PMID:30010889; Col10a1<tm2.1Rpbh>/Col10a1<tm2.1Rpbh> PMID:30010889
- Fbn2 (fibrillin 2): Fbn2<em1(IMPC)Rbrc>/Fbn2<em1(IMPC)Rbrc>
- Ube2g1 (ubiquitin-conjugating enzyme E2G 1): Ube2g1<tm1b(EUCOMM)Hmgu>/Ube2g1<tm1b(EUCOMM)Hmgu>
- Trp63 (transformation related protein 63): Trp63<tm2Brd>/Trp63<tm2Brd> PMID:10227293; Trp63<tm1Brd>/Trp63<tm1Brd> PMID:10227293
- Map3k20 (mitogen-activated protein kinase kinase kinase 20): Map3k20<em2Smun>/Map3k20<em2Smun> PMID:26755636
- Hcar1 (hydrocarboxylic acid receptor 1): Hcar1<em1(IMPC)Ccpcz>/Hcar1<em1(IMPC)Ccpcz>
- Cyp27b1 (cytochrome P450, family 27, subfamily b, polypeptide 1): Cyp27b1<tm1b(EUCOMM)Hmgu>/Cyp27b1<tm1b(EUCOMM)Hmgu>
- Cpap (centrosome assembly and centriole elongation protein): Cpap<tm1a(EUCOMM)Wtsi>/Cpap<tm1a(EUCOMM)Wtsi> PMID:23166506
- Lepr (leptin receptor): Lepr<m8Btlr>/Lepr<m8Btlr>
- Smoc1 (SPARC related modular calcium binding 1): Smoc1<tm1b(EUCOMM)Wtsi>/Smoc1<tm1b(EUCOMM)Wtsi>

Further genes annotated to more specific terms (24):
Alx4 Arid4a Bmper Cant1 Chst11 Chst12 Dact1 Dh Duox2 Eya1 Gli3 Gsc Hoxd11 Ifitm5 Kl Lmx1b Pappa Pdgfra Rln1 Sh3pxd2b Slc35d1 Smpd3 Sox9 srn

Phenotype: abnormal pelvic girdle bone morphology
any structural anomaly of the bones of the pelvis by which the limbs attach to the axial skeleton
Identifier: MP:0004509
Synonyms: abnormal pelvic bone morphology
Parent terms: is a abnormal appendicular skeleton morphology
Child terms with annotated genes: abnormal pubis morphology (22); abnormal ischium morphology (12); abnormal ilium morphology (11); abnormal obturator foramen morphology (2); abnormal acetabulum morphology (3); abnormal acetabular fossa morphology (1)
